# metallochaperone activity

Organism: Escherichia coli K-12
Source: Gene Ontology annotations
Aspect: molecular function
Evidence codes: IBA biological aspect of ancestor; IDA direct assay; IEA electronic annotation; IMP mutant phenotype

Binding to and delivering metal ions to a target protein.

Genes annotated directly (6):
- cusF (copper/silver export system periplasmic binding protein): enables, IDA PMID:18847219
- narJ (nitrate reductase 1 molybdenum cofactor assembly chaperone): enables, IMP PMID:17442677; IBA
- hypB (hydrogenase isoenzymes Ni(2(+)) incorporation protein HypB): enables, IMP PMID:1849603
- hybF (hydrogenase maturation protein HybF): enables, IMP PMID:15090500; IEA
- narW (NarW, putative private chaperone for NarZ nitrate reductase subunit): enables, IBA
- hypA (hydrogenase 3 Ni(2(+)) incorporation protein HypA): enables, IMP PMID:27951644; IEA

Further genes annotated to more specific terms (5):
yjiA nfuA yeiR iscA mrp

Identifier: GO:0016530
Parent terms: is a molecular carrier activity
Child terms with annotated genes: copper chaperone activity (1); iron chaperone activity (1); iron-sulfur cluster chaperone activity (1); ATP-dependent FeS chaperone activity (1); zinc chaperone activity (2)
